Organism: Candidozyma auris
Source: Gene Ontology annotations
Aspect: cellular component
Evidence codes: IEA electronic annotation

Genes annotated directly: located in, IEA (6):
B9J08_001177 B9J08_002064 B9J08_002337 B9J08_002876 B9J08_003424 B9J08_005130

GO term: meiotic spindle pole body
The microtubule organizing center that forms as part of the meiotic cell cycle; functionally homologous to the animal cell centrosome.
Identifier: GO:0035974
Parent terms: is a spindle pole body
